TG(22:5(4Z,7Z,10Z,13Z,16Z)/18:0/22:5(7Z,10Z,13Z,16Z,19Z))
Homo sapiens, Harmonizome dataset HMDB Metabolites of Enzymes

Link: http://www.hmdb.ca/metabolites/HMDB54938
Set type: metabolite
Association: protein-metabolite associations by manual literature curation
Measurement: association by literature curation

Genes (34):
LIPG APOA5 PNLIP LPL CD36 APOA1 LIPE CEL SLC27A1 CPT2 LIPC MGLL CETP PLB1 LIPF DGAT1 MTTP APOB PNPLA4 LIPA MOGAT2 CPT1B APOE APOC3 PNPLA3
PNLIPRP1 MOGAT3 P4HB PNLIPRP2 CPT1A APOA4 MOGAT1 DGAT2 CES1
